# normal protein level during cellular response to methyl methanesulfonate

Organism: Schizosaccharomyces pombe
Source: PomBase single-locus phenotype annotations

A cell phenotype observed in the vegetative growth phase of the life cycle in which the amount of protein measured in a cell during a cellular response to methyl methanesulfonate is normal (i.e. indistinguishable from wild type). Total protein or a specific protein may be affected.

Genes whose perturbation gives this phenotype (2):
- rad17 (RFC-like checkpoint protein Rad17): rad17-K118E (amino_acid_mutation, Not assayed or wild type, Western blot assay) PMID:12514100
- cds1 (replication checkpoint kinase cds1): cds1delta (deletion, Western blot assay) PMID:12514100

Identifier: FYPO:0003144
Synonyms: normal protein level during cellular response to methyl methanesulfonate during vegetative growth; normal protein level during cellular response to methyl methanesulphonate; normal protein level during cellular response to MMS
Parent terms: is a normal protein level during vegetative growth
